acylpyruvate hydrolase activity
Homo sapiens, Gene Ontology annotations

Catalysis of the reaction: a 3-acylpyruvate + H2O = a carboxylate + pyruvate.

Identifier: GO:0047621
Parent terms: is a hydrolase activity, acting on carbon-carbon bonds, in ketonic substances
Aspect: molecular function
Evidence codes: EXP inferred from experiment; IEA electronic annotation

Genes annotated directly (1):
- FAHD1 (FAH domain containing oxaloacetate decarboxylase 1): enables, EXP PMID:21878618; EXP PMID:30348641; IEA
